peroxiredoxin activity
Xenopus tropicalis, Gene Ontology annotations

Catalysis of the reaction: [protein]-dithol + ROOH = [protein]-disulfide + H2O + ROH.

Identifier: GO:0051920
Synonyms: PRDX activity; Prx activity
Parent terms: is a peroxidase activity
Child terms with annotated genes: thioredoxin-dependent peroxiredoxin activity (5)
Aspect: molecular function
Evidence codes: IEA electronic annotation

Genes annotated directly: enables, IEA (5):
- prdx1 (peroxiredoxin 1)
- prdx2 (peroxiredoxin 2)
- prdx3 (peroxiredoxin 3)
- prdx4 (peroxiredoxin 4)
- prdx6 (peroxiredoxin 6)

Further genes annotated to more specific terms (1):
prdx5
